GO term: ATP-dependent protein folding chaperone
Species: Homo sapiens
Database: Gene Ontology annotations
Description: Binding to a protein or a protein-containing complex to assist the protein folding process, driven by ATP hydrolysis.
Identifier: GO:0140662
Parent terms: is a protein folding chaperone; is a ATP-dependent activity
Aspect: molecular function
Evidence codes: IDA direct assay; IEA electronic annotation; IMP mutant phenotype; TAS traceable author statement

Genes annotated directly (6):
- HSPA8 (heat shock protein family A (Hsp70) member 8): enables, TAS PMID:25719862
- HSPD1 (heat shock protein family D (Hsp60) member 1): enables, IDA PMID:1346131; IEA
- DNAJA3 (DnaJ heat shock protein family (Hsp40) member A3): enables, IMP PMID:33431889
- LONP1 (lon peptidase 1, mitochondrial): enables, IMP (part of 'de novo' protein folding) PMID:33431889
- HSP90B1 (heat shock protein 90 beta family member 1): enables, IDA (has input LRP6; part of protein folding; part of protein localization to plasma membrane; part of positive regulation of Wnt signaling pathway) PMID:23572575; IEA
- TOR1A (torsin family 1 member A): enables, IDA PMID:15505207; IMP PMID:24930953

Genes annotated directly: enables, IEA (22):
- CCT8L2 (chaperonin containing TCP1 subunit 8 like 2)
- HSP90B2P (heat shock protein 90 beta family member 2, pseudogene)
- CCT8L1P (chaperonin containing TCP1 subunit 8 like 1, pseudogene)
- CCT7 (chaperonin containing TCP1 subunit 7)
- CCT8 (chaperonin containing TCP1 subunit 8)
- CLPX (caseinolytic mitochondrial matrix peptidase chaperone subunit X)
- HSP90AB1 (heat shock protein 90 alpha family class B member 1)
- HSP90AA2P (heat shock protein 90 alpha family class A member 2, pseudogene)
- HSP90AA4P (heat shock protein 90 alpha family class A member 4, pseudogene)
- TRAP1 (TNF receptor associated protein 1)
- CCT6B (chaperonin containing TCP1 subunit 6B)
- CCT3 (chaperonin containing TCP1 subunit 3)
- CCT2 (chaperonin containing TCP1 subunit 2)
- CCT4 (chaperonin containing TCP1 subunit 4)
- HSP90AA1 (heat shock protein 90 alpha family class A member 1)
- HSP90AB2P (heat shock protein 90 alpha family class B member 2, pseudogene)
- TCP1 (t-complex 1)
- HSP90AB3P (heat shock protein 90 alpha family class B member 3, pseudogene)
- CCT5 (chaperonin containing TCP1 subunit 5)
- CCT6A (chaperonin containing TCP1 subunit 6A)
- HSP90AA5P (heat shock protein 90 alpha family class A member 5, pseudogene)
- HSP90AB4P (heat shock protein 90 alpha family class B member 4, pseudogene)

Complexes and other annotated entities (1):
- HSP90AA1 (heat shock protein 90 alpha family class A member 1)
